GO term: Ragulator complex
Species: Candida dubliniensis CD36
Database: Gene Ontology annotations
Description: A vacuolar membrane-anchored guanine nucleotide exchange factor (GEF) complex for the Rag GTPases (Gtr1-Gtr2 GTPase complex GO:1990131) in TORC1 signaling pathway. In human, Ragulator is comprised of the membrane anchor subunit LAMTOR1 (Meh1p in S. cerevisiae, Lam1 in S. pombe), a GEF subunit LAMTOR2 ( Slm4 in S. cerevisiae , Lam2 in S. pombe ) , LAMTOR3 (no S. cerevisiae ortholog identified, Lam3 in S. pombe) , LAMTOR4 (no S. cerevisiae ortholog identified, Lam4 in S. pombe), and LAMTOR5 (no S. cerevisiae or S. pombe ortholog identified).
Identifier: GO:0071986
Synonyms: MAPKSP1/ROBLD3/C11orf59 complex; Rag GEF
Parent terms: is a guanyl-nucleotide exchange factor complex; is a membrane protein complex; part of vacuolar membrane
Aspect: cellular component
Evidence codes: IEA electronic annotation

Genes annotated directly (2):
- CD36_15810 (uncharacterized protein): part of, IEA
- CD36_71740 (uncharacterized protein): part of, IEA
